Set: GOCC_HEMIDESMOSOME
Species: Homo sapiens
Database: MSigDB 2026.2.Hs, GO cellular component
Description: hemidesmosome
Exact source: GO:0030056

Members (9):
- ARHGEF40 (Rho guanine nucleotide exchange factor 40)
- COL17A1 (collagen type XVII alpha 1 chain)
- DST (dystonin)
- EPPK1 (epiplakin 1)
- ERBIN (erbb2 interacting protein)
- ITGA6 (integrin subunit alpha 6)
- ITGB4 (integrin subunit beta 4)
- LAMA3 (laminin subunit alpha 3)
- PLEC (plectin)
